Curated Gene Ontology annotations of one organism
Evidence codes: ISS sequence or structural similarity

glycerol metabolic process (biological process, GO:0006071)
- glpK (Glycerol kinase): involved in, ISS

glycerol kinase activity (molecular function, GO:0004370)
- glpK: enables, ISS

Organism: Bacillus anthracis str. CDC 684
